PMC10363146-41598 2023 38681 MOESM1 ESM.pdf-433-ABL2 ABL2
Homo sapiens, Enrichr library Rummagene kinases

Study: PMC10363146
Set type: gene sets mined from supplementary tables of open-access papers
Resource: https://rummagene.com/

Genes (25):
BATF3, CALCOCO2, DLL4, EEIG2, EGR3, FRMD3, HDX, KLHL20, LDB2, LONRF3, LRRC32, NFATC2, NOS3, NOVA2, NRP1, PPP1R18, RBM12, RGCC, SAP30, SERTAD2, SMTN, TAF4B, TSR1, WAC, WWTR1
